Organism: Drosophila melanogaster
Source: Gene Ontology annotations
Aspect: biological process
Evidence codes: IBA biological aspect of ancestor; ISS sequence or structural similarity

Genes annotated directly (1):
- l(1)G0196 (lethal (1) G0196): involved in, ISS

Genes annotated directly: involved in, IBA (6):
- CG9391 (uncharacterized protein)
- CG9389 (uncharacterized protein)
- CG17027 (uncharacterized protein)
- CG17029 (uncharacterized protein)
- CG17026 (uncharacterized protein)
- CG17028 (uncharacterized protein)

Further genes annotated to more specific terms (3):
CG15743, Miox, Inos

GO term: inositol metabolic process
The chemical reactions and pathways involving inositol, 1,2,3,4,5,6-cyclohexanehexol, a growth factor for animals and microorganisms.
Identifier: GO:0006020
Synonyms: inositol metabolism; vitamin Bh metabolic process; vitamin Bh metabolism
Parent terms: is a polyol metabolic process
Child terms with annotated genes: inositol biosynthetic process (8); inositol catabolic process (1)
